Gene set: pltp
Species: Homo sapiens
Database: Harmonizome dataset GeneRIF Biological Term Annotations
Description: phospholipid transfer protein. The protein encoded by this gene is one of at least two lipid transfer proteins found in human plasma. The encoded protein transfers phospholipids from triglyceride-rich lipoproteins to high density lipoprotein (HDL). In addition to regulating the size of HDL particles, this protein may be involved in cholesterol metabolism. At least two transcript variants encoding different isoforms have been found for this gene. [provided by RefSeq, Jul 2008] (NCBI Entrez Gene Database, 5360)
Set type: biological term
Association: gene-biological term associations from literature-supported statements describing functions of genes
Measurement: association by literature curation

Genes (10):
- APOA1 (apolipoprotein A1)
- APOE (apolipoprotein E)
- BGN (biglycan)
- CETP (cholesteryl ester transfer protein)
- CMA1 (chymase 1)
- CTSG (cathepsin G)
- NFKB1 (nuclear factor kappa B subunit 1)
- PLTP (phospholipid transfer protein)
- STAT3 (signal transducer and activator of transcription 3)
- TLR2 (toll like receptor 2)
